Organism: Homo sapiens
Source: Enrichr library PFOCR Pathways 2023
Set type: genes read from a pathway figure of a published paper
Resource: https://pfocr.wikipathways.org/

Genes (14):
- ABCB1 (ATP binding cassette subfamily B member 1)
- ABCB1A
- ABCG2 (ATP binding cassette subfamily G member 2 (JR blood group))
- ATM (ATM serine/threonine kinase)
- GLI1 (GLI family zinc finger 1)
- GLI2 (GLI family zinc finger 2)
- GLI3 (GLI family zinc finger 3)
- MMP9 (matrix metallopeptidase 9)
- NANOG (Nanog homeobox)
- PC (pyruvate carboxylase)
- PCX
- SHH (sonic hedgehog signaling molecule)
- SMO (smoothened, frizzled class receptor)
- SUFU (SUFU negative regulator of hedgehog signaling)

Gene list: PMC3742228 F2
Study: PMC3742228
